Disease: Seckel syndrome 6
Species: Homo sapiens
Database: GenCC gene-disease validity submissions
Identifier: MONDO:0013871

Genes (1):
- CEP63 (centrosomal protein 63): moderate (autosomal recessive, Ambry Genetics); strong (autosomal recessive, Labcorp Genetics (formerly Invitae)) PMID:21983783 PMID:23936128; strong (autosomal recessive, G2P) PMID:21983783
